Organism: Mus musculus
Source: TISSUES (Jensen lab), knowledge channel; confidence from 1 to 5
Aspect: BrendaTissueOBO

Genes annotated directly (3):
- Odf2 (outer dense fiber of sperm tails 2): confidence 4, UniProtKB-RC
- Spag6l (sperm associated antigen 6-like): confidence 4, UniProtKB-RC
- Spam1 (sperm adhesion molecule 1): confidence 4, UniProtKB-RC

Term: spermatozoon
A motile male gamete of an animal usually with rounded or elongate head and a long posterior flagellum.
Identifier: BTO:0001277
Parent terms: is a germ cell; part of semen
